GSC2 (goosecoid homeobox 2)
Homo sapiens, ChEA3 tissue library, lung

Content: genes co-expressed with the factor in samples of this tissue

Co-expressed genes (300):
CYP2C44, RP6-166C19.14, RP11-444B24.2, NDUFB4P10, RP6-166C19.12, RP6-166C19.13, RP6-166C19.15, RP6-166C19.19, RP6-166C19.21, RP6-166C19.16, KRTAP12-3, RP11-169K17.2, RP11-1174L13.2, IGLCOR22-2, VN1R88P, RP11-671E7.1, RP11-417N10.3, RP11-331H13.1, RP11-160C18.4, AWAT1, RP5-967N21.7, RP11-325O24.1, CICP3, HNRNPA1P24, CTC-457E21.5,
SERBP1P3, CTC-352P4.1, OR52K1, COX5BP7, OR52T1P, TRBV6-9, RP11-477E3.2, RP11-553D4.2, RP11-775J23.2, RP11-726G23.10, RP11-673D15.9, YBX1P4, NECAP1P2, OR3A1, ACTR3BP4, FAR2P2, HMGB3P4, RP11-325O24.2, IGLC5, RP11-810D13.1, RP11-277I20.3, RP11-296P7.4, GOLGA5P1, BTF3P12, RP11-511H9.3,
ABCB10P4, XXBAC-B476C20.10, HIF3A, CES5A, CH17-78J1.1, RP11-231N9.1, VPS26BP1, RP11-666O2.4, HPRT1P2, CTD-2049O17.1, OR8V1P, RPS3P2, HNRNPA1P57, RPL34P22, ZNF705B, KRT18P57, AC138035.3, RP11-354B3.1, RPS5P2, CTD-3162L10.5, RP11-629O1.3, MTCYBP32, RPL29P28, RP11-486G15.1, EIF4E2P2,
CTBP2P3, PPP1R14BP5, RP11-144C15.1, RP3-472M2.2, SETP9, H2BW2, TRBV5-8, RP11-677M14.6, RPSAP44, RP13-93L13.2, RP11-759F5.1, AC017028.1, HIGD1AP17, RP11-247I13.6, RP11-493L12.6, RP5-1163L11.2, MTND5P33, TAS2R46, TRBV5-4, RP3-340H11.2, RP11-116B19.2, TRARG1, TRIM6-TRIM34, AC093166.4, E2F3P1,
RP3-509L4.3, RP4-799P18.5, RP1-138B7.4, OR52N4, CAP2P1, OCLM, RP11-47G4.1, CTD-3138B18.4, HNRNPA1P34, MTATP6P24, RP11-296O14.2, RPL5P13, RP11-154D6.2, RP11-159H10.4, RPL21P123, PPIAP16, SUB1P3, RP4-560B9.4, RPL11P5, RPS20P5, MTND5P26, WNT1, MTND6P32, AC015849.14, YWHAQP6,
SLC35G6, APOOL, RP11-2H8.4, RP1-49C23.1, RP11-393I2.2, RPL7P57, TAS2R19, RP4-728D4.3, OR51F5P, RP11-98L12.2, RPL23P11, ZBTB12BP, PHB1P9, KB-1090H4.2, ZBTB8OSP1, ASB2, RP11-355K23B.1, RP11-157L3.9, HNRNPA1P18, MT3, RPS17P14, RP11-767N6.2, RP11-316E14.2, TACR1, RP11-306K13.1,
CTD-2165H16.3, H2AZP1, LCMT2, CTC-448F2.6, AC092566.1, SLC17A4, RPSAP40, RP1-7G5.5, TRBV5-5, CSF2RBP1, RP11-831H9.11, RP11-474L23.3, ARRDC5, TERF1P1, OR52A1, KNOP1P2, RP11-544A12.5, CTD-2017C7.3, ACTG1P10, RP11-723O4.6, DDX3P1, SENP7, RP11-612J15.3, RPL15P1, MTND4P32,
PTGES3P2, RPS6P16, GPM6A, ARB2BP, KLF2P4, RPL7P50, SPDYE8, MLLT3, BFSP2, SPATA4, TTC31, CTD-2325K12.1, RP11-5P18.1, GLRX3P2, RP11-277I20.2, RP11-483K5.2, HNRNPA3P11, RP11-228M15.1, SIMC1, TTC24, AC068657.2, CTD-3148I10.9, RPL21P109, RP11-220I1.4, RP11-467L19.8,
CH507-236L23.2, CH507-338C24.2, CEP128, KRR1P1, TRAF3IP3, RP11-14C10.2, TNP2, SLC2A3P1, WBP1LP1, RP11-270L13.1, RASGEF1B, EIF4EBP2P1, SLC25A24P2, LAMTOR3P2, RP11-271C24.3, AC074367.1, VDAC1P5, PRR13P1, RP11-247I13.3, BTN3A2, RP11-874G11.1, RP11-382J24.2, SLC16A8, RP1-40G4P.1, DUSP8P5,
RPA2P3, RP11-514P8.7, PLCXD2, RP11-57K17.1, RP4-740C4.5, OR2L1P, KRT72, RP11-43D4.2, RP11-266L9.4, BCAS2P2, CORT, GLIPR1L1, OR10AC1, KRT1, EIF4BP5, RP11-645C24.4, ZNF582, ZBTB42, RP11-529F4.1, RP11-686D22.10, GPR21, MATN4, BNIP3P26, EEF1DP7, RPL10AP1,
RP11-78H18.2, BTF3P8, IL12A, RP11-1036F1.1, RPL23AP30, HAUS6P1, ZNF837, ING3, CASKP1, SMG1P2, TMEM95, OR4F21, QRSL1P3, RP11-752P2.2, HNRNPA1P69, TRAV20, CH17-472G23.4, ADCY10, CCR5, TRAV35, DUSP18, RP11-613C6.4, OBSCN-AS1, RP13-488H8.1, FAM209A,
RPL21P136, CALHM2, MTND5P17, CATSPERH, MAP10, RP11-217O12.1, C1orf74, RPL36P16, GPR68, ZKSCAN7, ARHGAP15, AL513412.1, ABCD2, RASA4DP, RP11-454L9.2, HNRNPRP1, CTC-421K24.1, MMP21, AC254944.1, SRGAP3, DDX59, ZNF48, AXL, B3GLCT, RP11-290L1.4
